Organism: Homo sapiens
Source: DSigDB
Evidence: text mining of abstracts

Genes named with it (3):
- ISYNA1 (inositol-3-phosphate synthase 1): PMID 21615729, 20819234, 24462917, 24462917, 20226096
- KIR2DS2 (killer cell immunoglobulin like receptor, two Ig domains and short cytoplasmic tail 2): PMID 24369161, 24369161, 24369161, 24369161, 24369161
- MAPK3 (mitogen-activated protein kinase 3): PMID 23157661, 23157661, 20226096, 20226096, 20226096

Compound: mevinphos
